Organism: Caenorhabditis elegans
Source: Gene Ontology annotations
Aspect: molecular function
Evidence codes: IBA biological aspect of ancestor

Genes annotated directly (2):
- bam-2 (Neurexin-related protein bam-2): enables, IBA
- nrx-1 (Neurexin-3-beta): enables, IBA

GO term: neuroligin family protein binding
Binding to a member of the neuroligin protein family, neuronal cell surface proteins that mediate synapse formation.
Identifier: GO:0097109
Parent terms: is a signaling receptor binding
